GO term: vasculogenesis
Species: Xenopus laevis
Database: Gene Ontology annotations
Description: The differentiation of endothelial cells from progenitor cells during blood vessel development, and the de novo formation of blood vessels and tubes.
Identifier: GO:0001570
Synonyms: vascular morphogenesis
Parent terms: is a cell differentiation; part of blood vessel morphogenesis
Aspect: biological process
Evidence codes: IEA electronic annotation; IMP mutant phenotype; ISO sequence orthology; ISS sequence or structural similarity

Genes annotated directly (5):
- hhex.L (hematopoietically expressed homeobox L homeolog): acts upstream of or within, IMP PMID:9376326
- ackr3.S (atypical chemokine receptor 3 S homeolog): acts upstream of or within, IEA
- has2.S (hyaluronan synthase 2 S homeolog): acts upstream of or within, ISS
- ackr3.L (atypical chemokine receptor 3 L homeolog): acts upstream of or within, IEA
- fzd4.S (frizzled class receptor 4 S homeolog): acts upstream of or within, ISO PMID:11044615
